Organism: Homo sapiens
Source: KEA3, prePPI library
Content: binding partners predicted by PrePPI

Interacting proteins (176):
MAP3K12, ZBTB16, MAPK4, MAP3K1, MAP2K7, CAMKK2, EIF2AK2, PIM1, CDK12, ERN1, ERBB4, EPHA6, MYO3A, MAK, CSNK2A3, MAP3K14, NLK, EIF2AK3, EPHA10, LRRK1, ROS1, CDK2, AKT1, FGFR1, CSNK1G2,
ABL1, ERBB3, ATM, MAP3K21, TNK1, MAST4, TNK2, MARK2, CLK3, INSRR, TRIB3, MYC, DIPK1B, CCNA2, PAK1, CCNA1, YWHAE, PDGFRA, CDK5, MAP3K9, GRK5, NEK2, BLK, PRKCD, CLK4,
MAP3K20, FGR, STK11, PSKH1, RYK, TGFBR1, EIF2AK1, PDGFRB, CHUK, PKDCC, GSK3B, LMTK2, DCLK2, LYN, ABL2, SRC, SYK, PKN3, FGFR2, PRKCQ, STK33, BRCA1, RPS6KC1, CAMK2B, NPR1,
PTK2, DCLK1, FYN, ULK1, NTRK3, MAP4K1, EPHA4, ITK, SCYL3, IRAK1, LRRK2, CAMKV, ZAP70, STK4, RAD50, PAK2, DYRK1A, ACVR2B, MYLK3, CDKL2, FGFR3, FLT3, MATK, OTOR, PTK6,
PDIK1L, JAK3, CSNK2A1, HCK, RPS6KA4, AAK1, CILK1, PRKACA, NEK4, DIPK1A, KDM6B, MAPK7, EPHB2, LIMK1, DAPK3, MRE11, PLK1, CCNB1, MAP3K3, FER, CDKL5, ALK, CSK, TAOK3, YES1,
RIPK1, AXL, MAP3K11, MAP3K13, JAK2, BMX, NTRK1, MUSK, KIT, FGFR4, LCK, EPHB1, EPHA3, PRKD3, IGF1R, PRKCB, NEK3, ERBB2, ERN2, RET, EPHA2, FES, MTOR, ACVR1B, NEK10,
BTK, LMTK1, PHKG1, EGFR, MAPK15, TNIK, INSR, MAP3K7, REV3L, JAK1, PTK2B, GRK1, HIPK4, CLK1, ACVR1C, MAP3K10, PHKG2, FYB2, CDK5R1, STAT1, IRAK3, PRKCA, VRK1, CSF1R, IRAK4,
TRIM28

Kinase: LMTK3 (lemur tail kinase 3)
